Relations of Homo sapiens DMP1 in curated interaction databases, through Pathway Commons

DMP1 interacts with CCND2 (BioGRID) [PMID 9488476]; CD44 (HPRD) [PMID 11825898]; CFH (HPRD) [PMID 11825898]; HNF4A (BIND) [PMID 14988562]; VRK1 (BioGRID) [PMID 28927264].